Organism: Homo sapiens
Source: Enrichr library GO Biological Process 2026
Set type: genes annotated to a Gene Ontology biological process
Resource: http://www.geneontology.org/

Genes (11):
PPARG, SMAD3, TGFBR3, RGCC, EMILIN1, TGFBR1, AGT, SMAD4, TIE1, NOTCH1, TGFB1

Gene set: Regulation of Extracellular Matrix Assembly (GO:1901201)
